Organism: Homo sapiens
Source: Orphanet rare diseases and associated genes

Associated genes (1):
- APP (amyloid beta precursor protein): disease-causing germline mutation(s), PMID:12557012

Disease: ABeta amyloidosis, Iowa type
A form of hereditary cerebral hemorrhage with amyloidosis characterized by age of onset between 50-66 years of age, memory impairment, myoclonic jerks, expressive dysphagia, short-stepped gait, personality changes, and lobar intracerebral hemorrhages. This subtype is due to a mutation in the APP gene (21q21.2), encoding the beta-amyloid precursor protein. This mutation causes an increased accumulation of amyloid-beta protein in the walls of the arteries and capillaries of the meninges, cerebellar cortex and cerebral cortex, leading to the weakening and eventual rupture of these vessels.
Identifier: ORPHA:324708
Parent terms: is a Hereditary cerebral amyloid angiopathy
